hsa-miR-34a-5p (part 4 of 6)
Homo sapiens, DIANA-TarBase v9

Targets supported by HITS-CLIP, Microarrays, continued:
DHFR, DHRS3, DLGAP5, DNA2, DSCC1, DSN1, DUS4L, DUSP28, DUSP9, EXOSC5, FAHD1, FAM110C, FAM114A1, FAM149B1, FAM20A, FAM20B, FAM216A, FAM228B, FANCB, FBXO3, FGFR1OP2, FKBP14, FLRT3, GALNT12, GAREM1,
GNG4, GNMT, GOLGA5, GPAT3, GPR137C, GPR183, GPR87, GRB7, GSS, H2BC6, H3C6, HACD1, HAUS7, HDHD5, HEY1, HNRNPD, HOXD8, HSD17B6, HSPBAP1, IFNGR2, IGF1, IL1R2, INSIG2, IRX3, KIT,
LARS1, LDAF1, LEMD1, LIAS, LPIN2, LRCH2, LRRC49, LRRTM4, LURAP1L, LYSET, MCEE, MECOM, MLH1, MMP1, MMUT, MRPL16, MTFR2, MTRF1L, MTSS1, MYO1E, N4BP2, NEK3, NFIL3, NME7, NOSTRIN,
NRARP, NRTN, NTAQ1, NUCB2, OCEL1, OCIAD2, OPTN, P2RX5, PARD3B, PAX6, PCDHGA4, PCK2, PCP4, PDCD4, PDE4DIP, PDGFC, PIGH, PLCB4, PLEKHG1, PLPPR4, PNLIPRP2, POC1A, PTPDC1, PVALB, RAB33B,
RAB37, RAD1, RAD54B, RAD54L, RANGRF, RASA1, RBKS, RETREG1, RFXAP, RILPL1, RNF146, RNF168, ROR1, ROR2, RPP25, RTKN2, RTN1, SANBR, SAP30L, SEMA3C, SEMA4D, SERPINA3, SEZ6, SLC16A4, SLC22A15,
SLC26A11, SMIM19, SNX21, SNX5, SPIN4, SRP54, SRXN1, STAR, STMN3, TARBP1, TAX1BP1, TBX4, TIMM9, TLCD4, TMEFF1, TMEM128, TMEM150C, TMEM178A, TMEM200A, TMEM254, TMEM263, TMEM268, TMOD2, TNFRSF1A, TNNI3K,
TOP3A, TOP6BL, TRAF3IP2, TRAPPC6A, TRIM16, TRMT1, TRPC1, TSLP, TSPAN13, TTC28, TUBE1, TXNDC16, TYRP1, UACA, UFM1, VEPH1, VPREB3, WDR5B, WRN, YIF1A, ZDBF2, ZNF114, ZNF184, ZNF22, ZNF34

Targets supported by HITS-CLIP, Microarrays, PAR-CLIP (528):
ATF1, PDIA6, UBL3, C6orf120, CAMK2N1, LETMD1, FJX1, SLC50A1, TRIB2, SLC19A2, SYTL1, ENTPD4, RAD51, CEBPG, RFTN1, NIT1, NFE2L1, EBF3, ABHD12, RMI1, R3HDM2, TMC4, YPEL5, MSH4, EMC2,
PINK1, RPF1, TMEM97, DHX9, DDX59, SGK1, LRRC58, IL17RB, RBM8A, SLC25A38, AGPAT4, CDH1, E2F1, CENPI, PJA2, HELLS, BRD3, CCNF, RRM2B, CHAF1A, BUB1, MLPH, GAS2L3, CMPK1, BST2,
RELB, RALGPS2, IPO9, SLC25A32, PBK, BET1, BIRC2, TRIOBP, ERRFI1, NPTX1, CDC73, NCOR2, PRKAB2, FGFR3, ENY2, L3MBTL3, NFKBIB, PDGFA, TRIM59, POLDIP2, POGK, EPCAM, NME6, CCNB1IP1, SGMS1,
POLD3, TBCD, SIPA1L1, ARHGAP19, YIPF5, ARID1B, UBE2R2, PSMC3IP, GXYLT1, FBXO4, PGM3, DDIT4, RGP1, NFIA, RNASE4, DGCR2, BRCA2, TMEM68, TMEM167B, UFSP2, TMEM245, PPP3CC, COL4A2, MAP3K21, FUS,
TCF19, EIF4ENIF1, ITGB8, LRRC8E, CIB1, SULF2, VGF, ADAM17, CDCA4, RNF141, STX16, GFPT1, H4C4, LRATD2, IRF7, USP53, KNL1, MED13L, ETV5, DCLRE1B, CCNB1, APOE, CANT1, CDK5RAP3, C18orf54,
SRSF1, CDK1, ZFAND1, CNOT4, ARID5B, GBP3, DCLRE1A, ARL6IP6, KCTD12, STC2, E2F8, MALT1, EEF2K, TPX2, ZHX1, BBS10, CCNB2, TMCC3, GPR161, PSAT1, P2RX4, FBXO9, GJC1, MTMR11, SMC4,
OCLN, LAMC2, CDC42EP4, TCF3, FEM1C, NALF2, SSR3, ENPP5, EP300, CCNA2, DDIT3, PLPP2, SLC25A29, PCSK9, CYP1B1, KANSL1, ZGRF1, TJP3, TTC17, IER5L, COL1A2, RAPH1, TTK, HMGA1, AUNIP,
BARD1, USP1, OPLAH, ALDH6A1, IL1RAP, RRP9, NSMCE1, MIS18BP1, HP1BP3, LAMB2, DPH2, PAN2, VASH2, TMED10, RBM14, LAMB1, ANKRD29, ARHGAP32, ERP29, GADD45A, PHKA1, FAM114A2, MSLN, LNX2, RPS15A,
SH3KBP1, TIFA, MTHFD2, FANCD2, SP4, UAP1, MN1, XPOT, PDE2A, TIMP2, SH3RF1, GOLPH3L, ERCC6L, GORAB, UFL1, SPINT2, PLXNC1, PRRG4, F3, ORC6, ZNF681, E2F7, WSB1, VMP1, CDC7,
STIL, NAP1L1, FBXO5, CARHSP1, IDI1, FUT8, CEP55, CHMP7, SEPHS2, H2BC14, UVSSA, LYAR, SENP6, HAUS5, STK25, NFATC2IP, SERF2, NQO1, SLC7A5, SLC25A43, CTNND1, ARPIN, CHPT1, LMNB2, NUP98,
KIF18B, DNAJC10, ZMYM2, CDC6, SAT1, RBM47, ACSL5, COMMD2, BTG1, PPP1R13L, KCTD15, TMSB4X, SLC38A1, EZH2, SUMF2, SARS1, PKM, CENPF, EPS15, CRY1, SETD1A, PIP4K2A, ZNF532, BLM, TMPO,
TRIM25, CDT1, CDCA7L, ZNF226, HSD17B12, KPNA3, HNRNPM, ERO1B, CERT1, MCM10, TWNK, POPDC3, UBQLNL, MYBL1, DYM, ID4, HS3ST3B1, FGD1, PFN2, PPIG, GRIN2D, ARHGAP35, CECR2, NEIL3, WASF1,
ORC1, TSPAN12, C15orf61, RASGRP1, TRMT11, ASF1B, ASAP2, HLA-C, ZNF367, PRC1, UNG, H2BC9, KBTBD4, SYBU, SLC16A14, CLDN7, MOCOS, ID3, ARHGEF26, GSE1, AGO2, SLC1A4, MARCKS, BCL10, ESCO2,
TICRR, MSANTD2, BLVRB, LTN1, TICAM1, CLIC4, HJURP, ZNRF2, SUV39H1, NFE2L3, WTAP, UBE2L3, RIPK2, PRSS23, ESRP1, ZXDA, SCARB2, NABP1, JMY, NFXL1, DOK7, LONP1, SMU1, RIF1, GARS1,
FHL1, SRP72, RUFY2, RPF2, FYN, CAPZA2, CLIP4, PSAP, ANLN, LRRC8D, PRSS16, TRIP13, NIBAN1, PSD3, CAMK2D, ADD2, WSB2, H3C7, ASPM, ATF4, JOSD1, URI1, BLVRA, ACBD3, VPS28,
GPSM2, PAK1, PPP1R15A, KPNB1, TNFRSF10D, FBXL19, PTCD3, CHAC1, MANBA, TVP23B, NUP160, ADA, COLGALT1, ILRUN, LGMN, FBXO11, HLA-A, TAF15, MASTL, ATF6, VAPA, BIRC5, ITPRID2, KLF11, SQSTM1,
RBCK1, ATP2C1, TIMM8A, CDH3, DNTTIP1, ATMIN, TGDS, SPCS2, RHNO1, H2BC5, EBAG9, KLF5, FAM169A, FANCI, GSDME, MBOAT2, FGF2, REXO2, TEDC1, ACVR1B, TNFRSF10A, MAML1, ZNF33A, PMAIP1, GTSE1,
XYLT2, BIRC3, SEPHS1, FXYD5, FBXO17, SLF2, FZD1, TPST1, TOP2A, GDPD1, FAM111A, H1-0, PSMB2, MRPS10, LIG1, ARID1A, UGT8, SIL1, RAVER2, ILF3, KLF3, RB1CC1, USP12, PPP1R21, GRK3,
FBXO8, ELF3, ELF4, NSMCE4A, ZNF805, SERP1, IL32, TMEM41B, SNX16, NUP50, YBX3, GAA, KRT10, HNRNPA0, GPT2, TIPRL, NSD2, RNF26, GOLT1B, HNRNPH1, HEATR6, RBL1, S100A14, POLR1G, BMP2K,
PLSCR4, KRT80, GDPGP1, CIT, FOXA1, HBP1, MSH6, WDHD1, CENPE, UPP1, SLC39A11, CCDC28A, STEAP1, ISCU, VAMP4, GJB2, CENPO, RNF19B, PLK4, ATAD2, ACVR1, KIF11, CKAP2, CXCL1, MLLT1,
GINS2, WDR33, ZC3H12C, CEBPB, CENPB, CDK5R1, WNK1, ARB2A, RHEB, SMURF2, WDR76, NDC80, RHOBTB1, FOXM1, HLA-B, EXOC4, HMCES, ALAS1, PHGDH, KICS2, H2AZ2, SLFN5, ICAM5, CLSPN, ICMT,
NMT1, PKIB, AARS1

Targets supported by HITS-CLIP, Microarrays, PAR-CLIP, RNA-Seq (80):
- SERPINE2 (serpin family E member 2)
- ETS1 (ETS proto-oncogene 1, transcription factor)
- AMIGO2 (adhesion molecule with Ig like domain 2)
- SLC30A6 (solute carrier family 30 member 6)
- JUN (Jun proto-oncogene, AP-1 transcription factor subunit)
- ABLIM3 (actin binding LIM protein family member 3)
- IGSF3 (immunoglobulin superfamily member 3)
- SLK (STE20 like kinase)
- SHCBP1 (SHC binding and spindle associated 1)
- POM121C (POM121 transmembrane nucleoporin C)
- TMEM158 (transmembrane protein 158)
- SFXN1 (sideroflexin 1)
- NACC1 (nucleus accumbens associated 1)
- CD55 (CD55 molecule (Cromer blood group))
- DUSP5 (dual specificity phosphatase 5)
- TMEM200B (transmembrane protein 200B)
- SUCO (SUN domain containing ossification factor)
- ID1 (inhibitor of DNA binding 1)
- FAM171A1 (family with sequence similarity 171 member A1)
- SLC26A2 (solute carrier family 26 member 2)
- KIAA0040 (KIAA0040)
- RAPGEF2 (Rap guanine nucleotide exchange factor 2)
- ZBED3 (zinc finger BED-type containing 3)
- TTL (tubulin tyrosine ligase)
- LAMC1 (laminin subunit gamma 1)
- RHOBTB3 (Rho related BTB domain containing 3)
- SDC4 (syndecan 4)
- TPBG (trophoblast glycoprotein)
- TMEM250 (transmembrane protein 250)
- RAB31 (RAB31, member RAS oncogene family)
- LMAN1 (lectin, mannose binding 1)
- PRMT2IP (PRMT2 interacting protein)
- ZBTB20 (zinc finger and BTB domain containing 20)
- NFKBIZ (NFKB inhibitor zeta)
- STK39 (serine/threonine kinase 39)
- LPGAT1 (lysophosphatidylglycerol acyltransferase 1)
- SAR1A (secretion associated Ras related GTPase 1A)
- IFRD1 (interferon related developmental regulator 1)
- SLC6A9 (solute carrier family 6 member 9)
- IRF2BPL (interferon regulatory factor 2 binding protein like)
- THAP12 (THAP domain containing 12)
- NDST1 (N-deacetylase and N-sulfotransferase 1)
- JPH1 (junctophilin 1)
- HSPA13 (heat shock protein family A (Hsp70) member 13)
- NT5E (5'-nucleotidase ecto)
- NEURL1B (neuralized E3 ubiquitin protein ligase 1B)
- ATF3 (activating transcription factor 3)
- CDCP1 (CUB domain containing protein 1)
- CTSC (cathepsin C)
- NEDD4 (NEDD4 E3 ubiquitin protein ligase)
- SERINC1 (serine incorporator 1)
- LCLAT1 (lysocardiolipin acyltransferase 1)
- CD59 (CD59 molecule (CD59 blood group))
- RBBP5 (RB binding protein 5, histone lysine methyltransferase complex subunit)
- IGFBP4 (insulin like growth factor binding protein 4)
- SLC10A3 (solute carrier family 10 member 3)
- CAPRIN2 (caprin family member 2)
- RRAS2 (RAS related 2)
- CNOT6 (CCR4-NOT transcription complex subunit 6)
- PODXL (podocalyxin like)
- SERPINE1 (serpin family E member 1)
- LAMB3 (laminin subunit beta 3)
- JUNB (JunB proto-oncogene, AP-1 transcription factor subunit)
- NETO2 (neuropilin and tolloid like 2)
- CYRIB (CYFIP related Rac1 interactor B)
- PANX1 (pannexin 1)
- UBP1 (upstream binding protein 1)
- ODC1 (ornithine decarboxylase 1)
- SDC1 (syndecan 1)
- FHL2 (four and a half LIM domains 2)
- SLC35F2 (solute carrier family 35 member F2)
- TSPAN14 (tetraspanin 14)
- FURIN (furin, paired basic amino acid cleaving enzyme)
- FAM89B (family with sequence similarity 89 member B)
- ECE1 (endothelin converting enzyme 1)
- SIAH2 (siah E3 ubiquitin protein ligase 2)
- SNX12 (sorting nexin 12)
- GNA12 (G protein subunit alpha 12)
- ARPC5 (actin related protein 2/3 complex subunit 5)
- TMEM184B (transmembrane protein 184B)

Targets supported by HITS-CLIP, Microarrays, PAR-CLIP, RNA-Seq, pSILAC (3):
GNPDA1 RPIA TSN

Targets supported by HITS-CLIP, Microarrays, PAR-CLIP, RNA-Seq, qCLASH (3):
- ARRDC3 (arrestin domain containing 3)
- MFHAS1 (multifunctional ROCO family signaling regulator 1)
- SCRIB (scribble planar cell polarity protein)

Targets supported by HITS-CLIP, Microarrays, PAR-CLIP, RNA-Seq, qPCR (1):
PLAU

Targets supported by HITS-CLIP, Microarrays, PAR-CLIP, pSILAC (16):
- PYCR1 (pyrroline-5-carboxylate reductase 1)
- CDC20 (cell division cycle 20)
- MCM3 (minichromosome maintenance complex component 3)
- NCAPG (non-SMC condensin I complex subunit G)
- H2AC6 (H2A clustered histone 6)
- H1-4 (H1.4 linker histone, cluster member)
- NDRG1 (N-myc downstream regulated 1)
- TYMS (thymidylate synthetase)
- SFN (stratifin)
- MCM6 (minichromosome maintenance complex component 6)
- DTYMK (deoxythymidylate kinase)
- KIF4A (kinesin family member 4A)
- RRM2 (ribonucleotide reductase regulatory subunit M2)
- SYNE2 (spectrin repeat containing nuclear envelope protein 2)
- MKI67 (marker of proliferation Ki-67)
- H1-2 (H1.2 linker histone, cluster member)

Targets supported by HITS-CLIP, Microarrays, PAR-CLIP, qCLASH (6):
ATAD5, BHLHE40, CCNDBP1, CRTC3, FN1, MTCL2

Targets supported by HITS-CLIP, Microarrays, RNA-Seq (11):
SNAI2 NTN4 YIPF2 ITPR1 CAMK4 NID2 MKX SOCS1 DACT1 EFNB2 NCR3LG1

Targets supported by HITS-CLIP, Microarrays, pSILAC (2):
- CAPG (capping actin protein, gelsolin like)
- FEN1 (flap structure-specific endonuclease 1)

Targets supported by HITS-CLIP, Microarrays, qCLASH (2):
C4orf46 RABGGTB

Targets supported by HITS-CLIP, Microarrays, qPCR (1):
HES1

Targets supported by HITS-CLIP, PAR-CLIP (5364):
PTAR1, DCAF5, POLE, VWF, EEFSEC, PEX5, MDGA2, KDM7A, C1orf226, OGG1, NDUFA9, NSMAF, IL4R, UBL5, TIMM23, OXR1, KRTCAP2, DKK1, AP2B1, CD200, EMC7, CARD10, ITPRIPL2, CMTM6, FDXACB1,
KARS1, RPN2, AGGF1, SRSF4, RPS21, NUP188, ZMPSTE24, CCT7, COX15, NAB2, IL27RA, FGD4, CDADC1, FMN1, IMP4, KDM5D, VMA12, KIF13A, MED20, ELOVL5, GUCD1, SLC16A7, CEP350, PSIP1, ZCCHC3,
ACIN1, TFPI2, ENSG00000282988, GNG2, SELENOO, CSF1, PHLPP2, MTMR3, SLC25A30, FAM13B, EIF3E, KIAA2013, CORO1B, MALSU1, OBSCN, PACSIN2, C22orf39, RIT1, PRDX3, CTIF, TADA3, ZNF827, SRP14, ENSG00000254692, SMARCA5,
CKAP5, PRKAR2A, HNRNPAB, SUPT4H1, ENSG00000198211, MIEF2, BCS1L, HOXB3, RELL1, PGAM1, SC5D, PELI2, UNC5CL, RNF31, U2AF2, ELOVL1, BRD10, OVOL1, ZXDB, LRFN4, NPM3, TUT1, PCBP2, LRP6, PITX1,
PNMA5, QPRT, TAP2, LRRC59, COASY, NIPBL, RCAN3, SLC6A11, CYRIA, TTC3, UBE2D4, DVL3, SETD2, UGCG, PALS1, INTS6L, ZNF821, EEF1B2, PCGF3, SIX4, MEPCE, CPSF4, YWHAQ, SLC35F5, GPAT4,
PRRC2A, EMC10, IDH1, ALDH3B1, MAP4K3, SMC3, MBTPS1, PRKCSH, LARP4B, FBXW11, KAT5, NEXMIF, QPCTL, DMTF1, UBAP1, SLC25A25, MARS1, MMD, GPD2, DMRTA1, LONP2, RTCB, DHDDS, NEK6, TNFRSF10B,
SLC43A1, DDX6, TANGO6, TSHZ1, TSFM, XKR8, VPS36, MRPL3, GEMIN2, PSEN1, HSF4, RBM17, CCNE1, SLC46A3, ERBIN, TMX3, ARMC5, ENO1, NUP62CL, QSOX1, TIA1, TRIM27, CEP192, BMP4, ZFP1,
RAB29, KIF1B, EGR4, WDR41, MIS12, MZT1, E2F6, LPAR5, CCDC127, PELO, METTL16, KLHL15, JAG2, PDZD8, POLL, SEL1L, PLRG1, INTS14, STT3B, RNF167, NFIC, ASGR1, MRPS23, TIAL1, STRN,
RFXANK, TOE1, ACLY, RBMXL1, CSTF2, PPFIBP1, RMP64, SLC75A1, FAM168B, CSNK1G3, TSPYL1, OXSM, CCAR2, ZC3H18, CLIC5, DNAJC8, SLC39A14, KLHL26, CSF3, CAMSAP2, CORO1C, COBL, DDX39B, PSPC1, TLE4,
DUSP22, LUC7L, WDR59, ZNF322, DPM3, ATG2A, FAM234B, RFC2, UBAP2L, EIF4A1, CMTM4, HINT3, FAM50A, SKA2, TRIM65, SMARCD2, ADAMTS5, FMC1-LUC7L2, PUM1, SPDL1, PTPRA, RPL28, GFUS, CENPN, KLHDC4,
TMEM101, SLC34A2, RALY, CCDC93, PIM2, SMG5, COQ8A, ERH, RASSF2, SNUPN, TRAF4, CXXC4, ACTR6, ABHD18, EIF4A2, NDUFA8, PDE7B, S100A10, MSL2, KIF18A, ARFIP1, BEST1, SCYL1, RASEF, PSMA7,
ZNF608, PPM1H, CHD9, DDX51, SPAG9, SEMA3B, FARS2, MXRA8, RPL14, ACTB, PRDX6, ABHD6, IGF2, MAN1B1, CHMP5, KDM1A, NTRK3, HNRNPH3, YWHAG, HDAC9, FBXW2, MON2, SNAP23, LTO1, AQR,
RPL38, SBF2, SAMTOR, PKP1, AP5B1, FLVCR1, USP42, ZNF341, JADE3, RSL1D1, DRAM2, TANC1, RIOX1, CBL, GABRD, LPIN1, CTSZ, MEX3D, NUDCD3, NOP58, SLC38A10, KCNK1, ZBTB6, SLBP, CEP85,
IMPG2, EPHX1, YAP1, ECD, CTNND2, YEATS2, SH2D4A, SERINC5, RASSF4, SOX9, SCFD2, SH3TC2, ALX4, OXA1L, ARMC10, SLC12A4, RAP2A, NEUROG2, PPP4R3C, KLHL8, HECTD1, RUSC1, GALNS, ARMH3, DBNDD2,
BCAR1, DCAF1, SMARCB1, N4BP2L2, MRPL42, ARHGAP12, RBM33, FAM78A, CYTH4, NELFB, LCOR, MED29, TRIM9, ZNF70, NLRP2, VKORC1L1, PIK3R1, SLC16A9, VHL, COL18A1, FGR, RSBN1, DTX3L, ENTPD5, RAD54L2,
IGHMBP2, TET2, NAA30, COTL1, DOP1A, FBXO41, C14orf119, VPS37C, MEST, FBXL14, THUMPD2, RPL12, LFNG, TWIST1, KPNA6, USP7, APEX1, LYRM7, ZCCHC8, FCHSD2, KLHL36, NUAK1, SLC25A4, TNIP1, EIF6,
SLIT1, AEBP2, MANF, PCNP, USP4, KIFBP, UBE2J2, FRAT2, CHD5, SNRNP48, SYMPK, B3GLCT, SAMD12, ECSIT, SH3TC1, NOL4L, LAMTOR2, MOCS3, GNAI1, IPO7, SMCHD1, RAB10, CACNA1G, RAB8B, GGNBP2,
SRRM2, PNMA3, OAS2, PLXNB2, SNRNP200, CD276, FEM1B, LRP1, SNRPD3, SRD5A3, UBE2V2, GRK2, ZBTB40, PMVK, PRKD2, NEMP1, KANK1, CHD2, CYBC1, TMTC4, EEF1AKMT4, YRDC, MRPL44, YWHAH, CDK12,
KCNB2, HACD2, GLO1, NEMP2, GPR137B, CAMK2B, ZNF830, WDR46, ARID4B, BDP1, IDE, THEMIS2, PTTG1, NCS1, EXOC8, HCCS, LOC114841035, CCNQ, SNIP1, RNF43, CD109, NET1, GPSM3, ZNF800, SYNGAP1,
RRBP1, CYP26B1, DRG2, SH3BP5, GNG12, ELFN2, RAI1, ADAMTS6, PRRT4, DHX36, EIF3B, ADGRA2, ATP2A3, YIPF6, MDC1, GDI1, LRRC34, DALRD3, ENSG00000255639, IRF3, NR1D1, HLA-DPA1, AKAP1, H2BC10, ZNF326,
C6orf47, TMEM9B, PSMB5, PIM3, RBM4B, ARL6IP1, DNAAF9, MAT2B, MEGF9, RAD23A, DNAJC11, MX1, ST6GALNAC5, CD63, DUSP2, OTUB2, RBM22, SCIN, GABARAPL1, BCL2L12, MKS1, SKA3, AP2A2, EXOC2, DDX39A,
COL4A3, ACOT7, BAG6, ZFTRAF1, SPATA2L, CPED1, MCM3AP, PPP4C, SLC12A8, ANKRD40, H3C1, TAOK1, ITM2B, TBC1D2B, CHEK1, DYRK1A, FREM2, TOR1AIP1, KLC1, ADIRF, PABPN1, TSLIG3A, CNBP, NKX2-3, MAP1LC3B,
AHCYL1, SLC12A7, TEX10, TET1, EGLN1, SOX13, SMAD6, PET117, HDAC5, C21orf91, TMEM38B, ZRANB2, TUBB4A, DNAJC3, GPR108, GAS2L1, SMAD5, ITFG1, SACK1H, PSMC6, TOPBP1, PLD3, ABHD17C, ZDHHC20, RAB6A,
RABEP1, PSMD14, UBE2Z, MYO5B, SPCS3, EEF1G, ZNF578, MDFIC, PCNX3, SLC4A2, SPAG5, P2RY10, CUL5, DHX32, KDM5C, SRSF3, CLPX, PIP4P1, ASH2L, GREM2, AMBRA1, SRP9, TMEM132A, SLC5A6, GLOD4,
CALR, ELF2, TRMT10C, IDH3G, TMEM54, SART3, USP33, CHMP1A, CAMKK1, PHB1, EIF3J, PROM2, NWD1, IGF2BP2, TAF6, CAVIN3, PHLDB2, HOXA10, CAMK1D, RBFOX2, ZNF362, MAIP1, SLC33A1, UBA3, RPA1,
PAXX, TAF1B, KLHL12, PEMT, MAST2, AVPI1, PLS1, SLX1B, EXT1, SOX12, SEPTIN10, PHRF1, MTX2, RO60, HERPUD1, DDX52, SHISA8, SCN5A, SUV39H2, MITF, PLEKHB2, ATG2B, TENT2, AMD1, STK24,
TSPYL5, ENSG00000257390, APC2, SUGT1, RPS10-NUDT3, DMTN, SNX11, IPMK, AKT1, ZNF791, TWF1, CARD19, SENP5, RPP14, ADA2, SPOCK2, TNIK, DCUN1D3, SPRY4, SAV1, TACC1, KIF20A, PRMT7, SAMD4B, RBX1,
TMEM94, MYO1F, DOT1L, EXO1, REPIN1, NUDT21, SYNJ2BP, POLH, ZNF776, NDOR1, RUNX1T1, CCP110, SP3, COCH, NCOR1, HSP90AB1, PRDX1, ZNF416, MFN1, FHOD1, LAPTM4A, ZNF639, DCTN3, KCNA3, DCHS1,
CHMP2B, LRCH3, APP, F2R, CCND2, PABIR1, ZNF134, NDRG3, SLC67A2, SYNCRIP, PSKH1, PCDH17, IFNLR1, MROH1, C1QTNF1, POLDIP3, SSR2, TRAP1, CAAP1, PHB2, PMM2, ZDHHC7, MBIP, KCNQ5, FLNB,
PUF60, HEXIM1, SH2B3, ARHGAP27, WNT10B, IL21R, PPID, NDUFB10, SEC24D, ERBB2, EEF1A2, CWC25, PTPRK, PODXL2, KLHL33, RPRD2, PNRC1, QPCT, PCNA, GMPS, FBXO28, ZNF253, CCT8, RBM15, COQ4,
ARHGEF12, RPL35, EVA1B, VCPIP1, HDAC11, TTC33, C1orf116, DDX23, CRNKL1, RPL18A, CCL5, PCED1A, LAMP2, ENTREP3, CGAS, RBBP9, CEPT1, SETD1B, LBR, HTR3B, PLEKHM1, RAD50, PPRC1, NR1H2, KCNN3,
SAAL1, C2orf72, EIF3C, PIAS2, INTS7, PCYT1A, FNDC10, CIAPIN1, PURA, ACTR2, PARN, SEPTIN7, TMEM63B, GOLGA3, CTDNEP1, UBN2, NOL9, LTB4R, ZDHHC13, PRPF4, ZNF518B, ROBO3, FBXO21, PTAFR, KAT7,
CSMD1, ENSG00000263020, CD274, IER2, MTCH1, KRTCAP3, RET, GPRIN1, ATRAID, MPLKIP, MAP2, COQ10B, NPTN, SLCO3A1, MAP3K1, RHOT1, CPSF3, TMEM59, B3GNT3, SLC7A11, BLTP3A, TLCD3A, TMEM184A, MEGF8, DDR2,
YME1L1, AKAP8L, TRAPPC3, DCUN1D5, DOCK8, EPOP, RMDN2, ARHGEF4, NFKBIE, UAP1L1, LYG1, HMGA2, ZDHHC17, KIAA0232, FAM171A2, VPS13D, FAM199X, CEP44, PSMD3, OIP5, ELOVL6, RPS6, TOMM40L, FHIP1A, AP3M2,
CRELD2, DYNLT1, ADCY6, PLPPR3, KMT2C, FKBP9, ARK2N, SACM1L, HES4, PPP3CB, ARHGDIA, SYN3, MT-CYB, RGPD8, SF1, STK26, KIF21B, CYTH3, SLC35E1, SIPA1, EPN3, MARCHF4, CUL2, CCR1, TNF,
SF3B6, NDUFB8, CNN3, MOB1A, OTOGL, SLC5A3, INSR, SPNS1, NT5DC3, ITGAV, NHEJ1, POMGNT1, POFUT2, PIK3R3, ZNF696, NLN, CPD, EPHB4, MRPS18B, LARP6, SPTLC2, PRELID3B, RPAP2, KIRREL1, KCTD1,
ATP11C, TM7SF3, RRAGA, MRPL27, CWC27, PIGV, DOCK7, XAB2, LEO1, PKN2, HARS1, CLIC1, C8orf33, UBA1, LSM11, COL4A6, P3H1, PPTC7, ZBTB45, OSBPL10, ZNF142, ATP1A3, PIAS4, NFKB1, RBM26,
WDR90, ZFYVE28, OLFML2B, TMEM129, RALGAPA1, OSBPL5, PALM2AKAP2, ZKSCAN8, SCAMP1, RNF103, PLEKHG4, HLA-DRB5, BCL7A, TBX2, SLC37A1, NCALD, UNC13D, IFFO2, NUCKS1, VPS9D1, DDX54, PRKCD, PRR14L, NOP9, EMB,
ESS2, EIF1AX, CPT1A, PFKL, UNC5B, PRDX4, WDR81, MLEC, SCYL2, CNOT11, SRPRB, NSMF, ZNF865, NAGLU, BCLAF1, INTS5, SLC6A4, RNF149, SPEF2, ANKS1A, PRDM4, STRN4, CSPG4, ADGRV1, ZDHHC3,
CCSAP, TRAPPC12, TMEM87A, MARCHF7, SPG7, PRXL2C, ADORA2B, TOM1L1, OGDH, ARL4C, CREBBP, EXOSC9, FKBP15, MORC2, MMP17, PHF23, RACGAP1, SPHK2, TUBD1, PABPC1, ZBTB41, FASTKD2, PPP2R2C, SAMD9L, ALDH7A1,
RNF217, CD58, RESF1, REV1, SVIL, SRF, ADM2, GRB2, AGO1, SPTAN1, ZMYND8, UBE4B, WDR26, ZDHHC9, PIEZO1, FSD1, CTXN1, MINDY3, RIC1, TIPARP, TDP2, UNC5A, SMNDC1, LSM4, ISCA2,
PATJ, SUSD6, ADD1, GOLIM4, STK16, NOM1, KIAA0930, POLR2D, MGAT3, RNF125, MRTO4, PPIL2, OST4, KIAA0586, LAPTM4B, CHRNB1, METRNL, TAF5L, UBQLN4, ZNF385D, DAZAP2, ISCA1, ARL2, PAFAH1B1, HTT,
ARHGEF10L, GJA3, MRC2, ZNF275, RAB5C, INCENP, PRP4K, TMPPE, MTG2, BAIAP2, PITRM1, RGPD1, SEC14L1, TLE1, ZBTB17, ALS2, ZBTB7B, MEAF6, NEURL4, WFIKKN2, SON, PCDH18, ZIC2, S100A6, ADAMTSL5,
MTCH2, RICTOR, FIGNL1, RPS19BP1, KATNAL2, HAP1, MADD, ASAH1, DIDO1, RPN1, SLC24A2, HSF1, FAU, OPA1, NGLY1, NELFA, FBLN1, COXFA4, BACE1, NCAM1, GNAO1, RPS20, ZNF629, SAMD1, PCM1,
UQCR10, MAFG, UHRF1, ANTXR1, MORF4L1, PAM, ZNF609, EPS8, ZNF451, FMNL1, BEND4, CSRP2, UBE2G2, TBC1D24, PUM2, IPO11, MAGOH, DYNC1LI1, ATIC, SRPK2, CEMIP2, RNF11, SF3B3, PGF, LASP1,
CCDC86, BRD8, G2E3, ZNF813, THAP7, OLFM1, SMAD9, ZNF148, ABCA2, ABCC5, CHST9, FLT1, FSIP2, ISY1-RAB43, TMED2, MRPL30, NIN, IL1RAPL1, RNPEP, DENND1B, DCTN1, GPX8, PRDM2, ZNF12, CCDC124,
XRRA1, HSH2D, USP10, NEDD9, NCOA7, HDGFL2, RMND5A, POU5F2, SIRT3, SPOPL, FAM220A, SLC16A3, ZFX, CXCR4, NAALADL2, LLGL1, GBE1, DOCK6, DAG1, FILIP1, ZNF267, ZNF316, PLEKHM2, TCTN3, RPL35A,
SSH2, RAB11B, SLC22A17, JAK1, PLEKHA2, METTL2A, SIMC1, PACRGL, WDR48, NEDD1, ZNF335, SMYD3, TIPIN, WDR11, RAB40B, EPHB3, ENSG00000256349, DCAF8, MFAP3L, OS9, EML2, WWTR1, DDX20, ZNF507, POMP,
TXNDC5, GNB2, ZNF506, DOK4, EMP1, SLC35E2B, ZNF207, MGME1, MAFK, ATP1A1, MYOF, FAM107B, PHLDA2, ZNF605, CRABP2, PTGIR, RPL23, MANEAL, BAK1, FOXO3, SLC25A37, TPGS2, CENPX, DCTN6, PPP2R1B,
ZNF593, PTK2, PGLS, KIAA0319L, SCAF11, DNAJB2, MAK16, AMOTL2, SLC7A3, NDUFB7, UTY, ORMDL1, FBXW7, DENND2D, ORC5, KPNA4, ALPK1, STAM, NOCT, KCTD20, CERS4, TRIM39-RPP21, TRIM23, ZMYM5, ARL5A,
GRIP2, ZNF317, H2BC15, CPS1, PIH1D1, EIF5AL1, AVL9, ZNF778, SLC2A1, FUNDC2, RPSA, GOLGA1, BRAF, SIAH1, TUBA1A, GID8, MSX1, WASL, POLR3H, CASP3, SLC6A15, NDUFV2, ZNF724, PAK2, TMEM62,
ECHS1, RCN3, PTPRE, TM7SF2, SLC45A1, AJM1, GIT1, ZNF185, TNKS2, CDC40, VPS45, PPIL4, PPP5C, KAZN, ZNF74, AGAP3, RHBDF2, MCRS1, MSN, COX7A2, DPPA4, RNF152, SNTG1, ABCC10, CEP104,
ZDHHC23, CLTC, SORL1, HNRNPUL1, DNAJA3, CACNA2D2, HMGXB3, ATRX, AP1AR, PABPC3, PRPF31, NID1, SLC35H1, HINFP, SIPA1L3, NHP2, GLTP, ZNF41, PRICKLE2, MED7, ERO1A, ELOF1, MXD4, MTRFR, DDB1,
PATZ1, RAP1B, ZFP82, PARM1, ZNF622, SGTB, ZSCAN2, TSLIG3C, UBE2E1, UNC13C, PARS2, BLTP2, SPECC1L, PICK1, MRPL36, ABCC1, ERG28, TMEM127, BAHD1, ITPKB, DERL2, SFTPB, SYNRG, PHTF2, COX7C,
TRIM24, COMT, ANKRD26, APPL2, INTS11, TPPP, KDM6B, MCUR1, IRS2, NIPAL3, BLTP3B, OSBP2, IPCEF1, GANAB, GBP2, ITPKC, DSTYK, DNMT1, CHD7, DHX8, MTPN, EOGT, DIP2B, RUSC2, ADAM28,
CNST, SLC12A5, TXNL1, CPEB2, CGRRF1, PPP2R2D, COX20, EBF1, PHYHIP, MAN2A1, RIPK4, DPYSL3, PSMA4, WFS1, ARFGEF3, UBE2O, POPDC1, ZNF329, ZNF182, SPIN1, STARD8, MYT1L, VDAC3, EEIG2, PMS1,
NFE2L2, RLIM, HBS1L, PPP1R13B, NGRN, BRF2, MARK2, ULK4, ADGRL1, SFXN4, GART, CCDC142, PDHX, NOLC1, ZC3HAV1, PCGF6, PIK3CA, KRT81, PRMT1, MAPK10, DDAH1, FAIM2, ZNF841, ATP6V0E2, ANXA6,
MDN1, CTDSPL2, RYK, LAMTOR5, API5, FAM107A, RAB30, THAP11, GNS, NXT2, ZNF8, GPM6B, GABPA, NCOA2, SAFB, PRDM6, STX1B, HELB, PSMA6, CHD8, PML, PPAN, CRLF3, HIVEP3, AKAP10,
THAP4, VPS25, XRCC6, RHBDD3, PALM, PNRC2, SLC25A6, NGDN, ZNF195, CLCF1, NONO, DTX2, DDX42, TMEM165, RAVER1, NAXD, SLC35A5, ROCK1, DDX18, SNX30, AHCY, GNL1, BAG1, ANKRD54, SLC25A24,
PDK3, CLSTN1, RCL1, ZNF366, RPP40, RTL6, LIN54, TMEM69, B4GAT1, ZDHHC24, MSRB3, PRKAA1, CAB39, MRPL17, PRDM1, GAPVD1, CACNA2D3, ARHGAP5, GTF2E1, TIMM29, MYG1, HSCB, MTHFD1L, KLHDC2, NOL6,
BAP1, FRMD1, SPATS2, RRN3, STK11IP, GALNT5, ACACA, ZFP91, PIGZ, MTIF2, NBN, ELOVL7, BOLA2B, KREMEN1, DPY19L4, DHPS, PIM1, SS18, PHACTR1, TMEM120B, MOSMO, KLK10, HNRNPK, GALNT2, USF1,
LARGE1, PTPRF, KLHL20, JARID2, SLC49A4, KCNJ14, ATOH1, FN3KRP, EFTUD2, ZNF853, ZNF587, CLUH, KIF23, INTS4, ALDOA, ZBED4, PPM1E, PNPLA6, AP5M1, SPATA20, TOMM20, LRIG3, ENSG00000260836, RASA3, PRRC2C,
FRAS1, PHF20, ZBED8, DAD1, TSR1, DNAJC7, ZNF626, ARFGEF1, GSR, PFKM, ARFIP2, EARS2, MED13, TM9SF2, MRPL20, UBE4A, PHLDB3, PRDM10, TKFC, CLMP, ATP5MC3, ZNF324B, KCNT2, ANKRD13C, FAF1,
MTERF3, PCNT, DNMT3B, FBXL18, ZNF678, AJUBA, FHOD3, EDA2R, COQ6, ZNF680, ARHGAP31, PAXBP1, PXDN, DOCK1, BUB1B, ZC3H4, TUBG2, QSOX2, PHIP, ANGEL1, RBM42, UBE2F, GPR26, CDKL5, ZSCAN26,
GAS2L2, MRPS7, LPCAT1, SNRNP27, PLEKHM3, BBC3, DBR1, PAF1, MEF2A, RPL6, TRAPPC10, ID2, POLR1A, XIRP2, HCLS1, ATP6AP1, SLC6A17, EPHA1, TDP1, CFAP92, RAB11FIP1, CALM2, MOCS2, ETV3, LRBA,
STX10, TNPO2, TAPT1, PDGFB, ATF2, DNAJB1, DGKD, EIF5B, THY1, ARL8B, CEP89, PNPLA7, ATR, CUL4A, CLASP1, ZNF318, ZNF473, RIMKLA, ZNF737, FBXO34, H4C2, ZEB2, NEMF, ZXDC, EIF3L,
RDH10, TALDO1, ASPNAT, ATG12, COPS2, RORB, CYB5D1, MEGF6, ATAD3A, FZD8, STARD3NL, ACVR2B, MAGI2, ACTR1A, RAET1E, MAP7D3, IFT70B, EMC8, TJP1, BRD2, SPPL3, GSTM3, LOC128125816, RCHY1, ZNF385A,
TTN, RACK1, GIGYF2, G3BP1, KEAP1, DPP8, GALNT1, CES2, APPL1, GPCPD1, WDR43, PNPT1, EXTL3, PQBP1, TMC6, GABPB2, PFKP, WDR45, ARPC5L, AGAP2, DNAJA1, UBE2D1, MSH2, MAP3K5, TMED7,
FAT1, FLNA, ELF1, CSTF1, RFX5, DCUN1D4, CLDN15, MED11, ABL2, WNT3, RPL11, EPB41L2, SERAC1, OR6A2, CDK14, TBC1D20, NPAT, FLCN, NOC2L, KDM2B, IKBIP, C9orf40, IGSF8, ABHD14A-ACY1, TUBGCP2,
ZNHIT6, NIPSNAP2, STK38, ENTPD1, PPP2R1A, ZZEF1, CORO1A, ONECUT2, EIF4G1, RAD21, SLC35B4, LYSMD3, TBP, MEA1, KAT6B, BMF, ALMS1, B4GALT2, EEPD1, VANGL1, PPIA, PSMD8, METTL9, DUSP11, H2BC12L,
DNAH5, EHMT2, STT3A, ZNF257, SYT14, C2CD3, AFG2A, ASMTL, NUDT16, LHFPL6, HIBCH, MMS22L, GTF3C3, EIF2B3, ARAP3, ARAP1, USP5, SNU13, SERTAD3, MAP3K6, CLSTN3, RPS5, ZNF687, KCMF1, DBNL,
TENT5C, HEXB, COG4, ADNP2, NOP16, EP400, MAEA, NUDC, GREB1, ZNF714, RPS6KB2, MRPL51, PDPR, NAA25, THUMPD1, E4F1, MCM9, MYH7, WARS2, POU3F2, DPH1, TGFBR3, SLC41A1, WDR20, NUP93,
NUP107, RNF139, GLI2, CLOCK, PWWP2B, ATXN7L1, KCTD5, SPMIP4, PGPEP1, PSMC3, NT5DC2, TMEM177, NRBF2, RBPJ, PSMC4, AHDC1, ATP6V0A1, OTX1, SNRNP70, GLB1L2, PKN1, PKP2, P4HB, GBA1, LONRF3,
CLINT1, ISOC1, LZTR1, CSNK1E, ABT1, HSPD1, UBN1, SRSF10, NRF1, PRG4, SREK1, BZW1, PIAS3, TWF2, TTPAL, EPDR1, RPL23A, SKP2, VAMP7, CLDN1, ASB7, ATXN1L, WDR45B, CCNG1, UMPS,
NDUFA7, VDR, USP19, ADGRL3, SUSD1, PCBP1, CEP95, ZNF570, MSH3, HRH1, EIF2AK3, CAND1, ZNF225, EIF5A, WDFY1, SYT4, ALPK3, NOB1, LARS2, TRIM8, LPXN, PCDHGB5, DYNLL2, VEZF1, DCBLD2,
MUL1, MATN2, AIMP1, TTLL4, ZNF7, SF3B5, ANAPC7, MDH1, NEK4, RAD51D, ATP6V1H, KIF5A, MED6, PAWR, IQGAP2, FIBP, ZNF511, DPYSL5, KDM5B, RGPD6, ZNF334, SMO, PDZD11, ZNF543, RNF157,
WDSUB1, CASTOR2, PARVB, KMT5A, NUP133, DHRS12, PLEKHG2, FIZ1, TBC1D9, SRPK1, BTAF1, VPS53, EXOC1, SCG5, SERBP1, HUS1, UBE2T, PLXND1, SBNO1, NCK1, TBC1D23, ACAT2, FYCO1, LRP10, SCNM1,
BMS1, TONSL, CYP2S1, BRAP, SLC25A40, UBL4A, PANK3, GLUL, BAHCC1, SLF1, SHISA3, PLA2G4A, UNK, TRIM3, MFSD6, NRP1, ATAD2B, PFAS, STXBP1, RABL6, PEX2, KIF26B, TRAFD1, NRDC, NDUFB4,
SLC37A2, RNF40, ANKRD11, CANX, TERF1, SETD3, KIAA0753, ZNF100, TSHZ2, ANKS1B, GULP1, ZNF710, PHKG2, PAPOLA, OLFML2A, ZNF462, VASP, WDR35, GNE, MARVELD2, WASHC5, ARHGEF40, SRPX2, URM1, MTF2,
HGF, ARCN1, ZBTB8A, CAPNS1, TBC1D10B, ZNF670, UPF1, TIAM1, REL, ARHGAP23, NDUFA3, PDE4D, ACTG1, GNAI3, ZNF664, CD83, YWHAE, SHROOM3, MUC5B, C19orf44, UTP20, SOS2, TOGARAM1, MVK, PRMT2,
RPL7L1, SF3B1, SLC7A6, PEX12, PNMA2, RAPGEF1, HEPACAM, INIP, YIF1B, CLMN, TCF20, MUC5AC, PSMD12, SMAD2, NSFL1C, PDCD10, CDKN2AIP, TMEM120A, PLK3, ZNF551, TBC1D14, REV3L, THG1L, ENPP4, HLTF,
TOP1, HIVEP1, RANBP1, ZC3H11B, KIF3C, SP100, PUS1, ONECUT3, BRD1, HMG20A, TBR1, GNL3, MSI2, NRG1, ATF6B, FAM43A, SSB, ATP2A2, RNF220, TCAIM, SIRT7, HELQ, MSANTD3, MYD88, NPLOC4
